Organism: Mus musculus
Source: MSigDB 2026.2.Mm, GO molecular function

Members (6):
B3galnt1, B3galt1, B3galt2, B3galt4, B3galt5, C1galt1

Gene set: GOMF_BETA_1_3_GALACTOSYLTRANSFERASE_ACTIVITY
beta-1,3-galactosyltransferase activity
Exact source: GO:0048531
